# g2L(WBbt:0004526)

Organism: Caenorhabditis elegans
Source: WormEnrichr library Anatomic Associations WormBase 2018
Set type: genes associated with an anatomical structure

Genes (24):
hlh-2, scl-3, phat-2, gly-15, F15D4.5, inx-9, phat-1, unc-7, lys-8, nas-12, Y76B12C.3, phat-6, phat-4, wrt-3, inx-7, Y8A9A.2, T05B4.13, inx-11, inx-3, srlf-30, Y110A2AL.2, phat-3, B0280.7, nlr-1
